GO0043984 histone h4 k16 acetylation
Homo sapiens, miEAA, miRWalk GO mature

microRNAs (52):
hsa-let-7b-5p, hsa-let-7d-5p, hsa-let-7f-5p, hsa-miR-106b-5p, hsa-miR-10a-5p, hsa-miR-10b-5p, hsa-miR-1227-3p, hsa-miR-124-3p, hsa-miR-125a-5p, hsa-miR-128-3p, hsa-miR-1296-5p, hsa-miR-130b-3p, hsa-miR-145-5p, hsa-miR-148a-3p, hsa-miR-149-5p, hsa-miR-155-5p, hsa-miR-16-5p, hsa-miR-17-5p, hsa-miR-183-5p, hsa-miR-185-5p, hsa-miR-186-5p, hsa-miR-18a-5p, hsa-miR-192-5p, hsa-miR-193a-3p, hsa-miR-193b-3p,
hsa-miR-196a-5p, hsa-miR-197-3p, hsa-miR-21-5p, hsa-miR-222-3p, hsa-miR-23a-3p, hsa-miR-23b-3p, hsa-miR-24-3p, hsa-miR-26a-5p, hsa-miR-26b-5p, hsa-miR-30a-5p, hsa-miR-30c-5p, hsa-miR-30d-5p, hsa-miR-320a-3p, hsa-miR-320b, hsa-miR-324-3p, hsa-miR-335-5p, hsa-miR-342-5p, hsa-miR-34a-5p, hsa-miR-421, hsa-miR-484, hsa-miR-615-3p, hsa-miR-650, hsa-miR-671-5p, hsa-miR-7-5p, hsa-miR-877-3p,
hsa-miR-92a-3p, hsa-miR-93-3p
